# UDP-N-acetylglucosamine-lysosomal-enzyme N-acetylglucosaminephosphotransferase activity (GO:0003976)

Organism: Mus musculus
Source: miEAA, GO Annotations indirect mature

microRNAs (10):
- mmu-miR-15a-5p
- mmu-miR-1843a-3p
- mmu-miR-223-3p
- mmu-miR-24-3p
- mmu-miR-324-3p
- mmu-miR-340-5p
- mmu-miR-344-3p
- mmu-miR-344c-3p
- mmu-miR-344f-5p
- mmu-miR-677-5p
